GO term: adherens junction
Species: Xenopus laevis
Database: Gene Ontology annotations
Description: A cell-cell junction composed of the epithelial cadherin-catenin complex. The epithelial cadherins, or E-cadherins, of each interacting cell extend through the plasma membrane into the extracellular space and bind to each other. The E-cadherins bind to catenins on the cytoplasmic side of the membrane, where the E-cadherin-catenin complex binds to cytoskeletal components and regulatory and signaling molecules.
Identifier: GO:0005912
Synonyms: cell-cell adherens junction
Parent terms: is a cell-cell junction
Child terms with annotated genes: zonula adherens (2); MPP7-DLG1-LIN7 complex (3)
Aspect: cellular component
Evidence codes: IEA electronic annotation; ISS sequence or structural similarity

Genes annotated directly (3):
- shroom3.L (shroom family member 3 L homeolog): located in, ISS; IEA
- cdh2.L (cadherin 2 L homeolog): located in, ISS; IEA
- ctnna2.L (catenin alpha 2 L homeolog): located in, ISS; IEA

Genes annotated directly: located in, IEA (53):
pard3.S, ccdc85c.L, pard3.L, vcl.S, vezt.L, epb41l5.L, nphp1.L, nectin1l1.S, cdh5.L, vsig8.L, frmd5.S, ssx2ip.L, klhl24.L, vezt.S, pacsin2.S, tnk2.L, mpp7.L, frmd4a.L, ctnna1.L, tnk2.S, tspan33.L, cdh1.L, tmem204.L, frmd4b.L, ccdc85c.S,
ctnna2.S, arvcf.L, mpp7.S, cxadr.L, nectin1.L, tmem47.L, ccdc85b.S, tspan33.S, cxadr.S, tmem204.S, nectin1.S, ctnna1.S, nectin3.S, cdh1.S, ssx2ip.S, frmd4b.S, nectin1l2.3.L, nectin3.L, jup.S, cdh5.S, ctnnd1.L, tbcd.L, nectin1l2.S, ccdc85b.L, tmem47.S,
epb41l5.S, nectin1l1.L, cdh2.S

Further genes annotated to more specific terms (5):
actn1.L, actn1.S, lin7b.L, lin7c.2.L, lin7c.L
